Structure: P7.ppa
Species: Caenorhabditis elegans
Database: Alliance of Genome Resources curated wild-type expression
Description: post-embryonic cell of pedigree P7.ppa
Identifier: WBbt:0007265
Parent terms: is a post-embryonic cell

Genes expressed here (29):
- ceh-20 (Homeobox protein ceh-20): (Nematoda Life Stage, in situ reporter) PMID:17084835
- lin-17 (Frizzled-4): (Nematoda Life Stage, in situ reporter) PMID:8804313
- ddb-1 (DNA damage-binding protein 1): (Nematoda Life Stage, in situ reporter) PMID:17145765
- lin-25 (Protein lin-25): (Nematoda Life Stage, immunohistochemistry) PMID:9806929
- alx-1 (Apoptosis-linked gene 2-interacting protein X 1): (Nematoda Life Stage, in situ reporter) PMID:16236769
- dep-1 (Receptor-type tyrosine-protein phosphatase dep-1): (Nematoda Life Stage, in situ reporter) PMID:15901674
- mir-84 (ncRNA): (Nematoda Life Stage, in situ reporter) PMID:15766527
- egl-17 (uncharacterized protein): (Nematoda Life Stage, in situ reporter) PMID:9463355
- eor-1 (C2H2-type domain-containing protein;Zinc finger protein): (Nematoda Life Stage, in situ reporter) PMID:12130541
- cdf-1 (Cation diffusion facilitator family protein 1;Zinc transporter 1): (Nematoda Life Stage, in situ reporter) PMID:12015965
- mom-2 (Protein mom-2): (Nematoda Life Stage, in situ reporter) PMID:16930586
- lst-5 (C2H2-type domain-containing protein): (Nematoda Life Stage, in situ reporter) PMID:28041904
- sel-2 (Putative neurobeachin homolog): (Nematoda Life Stage, in situ reporter) PMID:17215302
- sur-2 (Mediator of RNA polymerase II transcription subunit 23): (Nematoda Life Stage, in situ reporter) PMID:7557379
- dre-1 (F-box domain-containing protein;F-box protein dre-1): (Nematoda Life Stage, in situ reporter) PMID:17336909
- cki-2 (Cyclin-dependent kinase inhibitor domain-containing protein): (Nematoda Life Stage, in situ reporter) PMID:19597327
- egl-18 (Putative transcription factor egl-18): (Nematoda Life Stage, in situ reporter) PMID:14975731; (Nematoda Life Stage, in situ reporter) PMID:12399309
- ect-2 (Protein ECT2): (Nematoda Life Stage, in situ reporter) PMID:16170304
- lin-36 (Protein lin-36): (Nematoda Life Stage, in situ reporter) PMID:10393123
- dab-1 (PID domain-containing protein): (Nematoda Life Stage, in situ reporter) PMID:14630941
- mab-5 (Homeobox protein mab-5): (Nematoda Life Stage, immunohistochemistry) PMID:8103754
- eor-2 (EOR-2): (Nematoda Life Stage, in situ reporter) PMID:12130541
- cwn-2 (Protein Wnt-2): (Nematoda Life Stage, in situ reporter) PMID:16930586
- vang-1 (Vang-like protein): (Nematoda Life Stage, in situ reporter) PMID:18724937
- daf-12 (Nuclear hormone receptor HR3;Nuclear hormone receptor family member daf-12): (Nematoda Life Stage, in situ reporter) PMID:10859169
- plx-1 (Sema domain-containing protein): (Nematoda Life Stage, in situ reporter) PMID:15936335; (Nematoda Life Stage, in situ reporter) PMID:11959816
- smp-1 (Sema domain-containing protein;Semaphorin-1A): (Nematoda Life Stage, in situ reporter) PMID:15936335
- let-765 (Protein strawberry notch homolog): (Nematoda Life Stage, in situ reporter) PMID:20230814
- eps-8 (SAM domain-containing protein;SH3 domain-containing protein): (Nematoda Life Stage, immunohistochemistry) PMID:16688213; (Nematoda Life Stage, in situ reporter) PMID:16688213
